Disease: spinocerebellar ataxia 40
Species: Mus musculus
Database: Alliance of Genome Resources disease annotations
Description: An autosomal dominant cerebellar ataxia that is characterized by progressive gait abnormalities, dysarthria, tremor and hyporeflexia, has material basis in mutation in the CCDC88C gene.
Identifier: DOID:0050986
Synonyms: SCA40; spinocerebellar ataxia type 40
Parent terms: is a autosomal dominant cerebellar ataxia
Evidence codes: IEA electronic annotation

Associated genes (1):
- Ccdc88c (coiled-coil domain containing 88C): implicated via orthology, IEA based on CCDC88C (Hsa)
